Organism: Homo sapiens
Source: Orphanet rare diseases and associated genes

Associated genes (1):
- CYP11A1 (cytochrome P450 family 11 subfamily A member 1): disease-causing germline mutation(s) (loss of function), PMID:21880796

Disease: Inherited isolated adrenal insufficiency due to partial CYP11A1 deficiency
Inherited isolated adrenal insufficiency due to partial CYP11A1 deficiency is a rare, genetic, chronic, primary adrenal insufficiency disorder, due to partial loss-of-function CYP11A1 mutations, characterized by early-onset adrenal insufficiency without associated abnormal external male genitalia. Patients present with signs of adrenal crisis, including electrolite abnormalities, severe weakness, recurrent vomiting and seizures. Ultrasound reveals absent (or very small) adrenal glands.
Identifier: ORPHA:289548
Parent terms: is a Genetic chronic primary adrenal insufficiency
